Organism: Homo sapiens
Source: Harmonizome dataset GeneRIF Biological Term Annotations
Set type: biological term
Association: gene-biological term associations from literature-supported statements describing functions of genes
Measurement: association by literature curation

Genes (2956):
DNMT1, TAX1BP1, E2F1, GPER1, APOC3, PROC, CEP55, CACNA1C, SOX3, RTN1, UHRF1, STAR, CD8A, PPP2R1A, KIF5B, CADM1, FGFR3, SFTPB, MIR608, CYP2D6, PPARGC1A, UNC5A, NASP, ATF2, GPX4,
LY9, CYP7A1, MIR106B, TESC, NALCN, HIVEP2, UBQLN1, AVPR1A, SOX17, MYOD1, CHIA, SPARC, PCDH15, IL19, PMS2, MIF, TAS1R3, FEV, ARMC10, IL7R, JDP2, ALMS1, INF2, ITIH5, CHEK2,
PRPH2, HLA-DPB1, MYC, DNASE1, SLC22A1, CD47, NAA25, IER3, HOXB4, YWHAG, GRM1, TMEM138, PFKFB3, HCFC1, ALB, ZIC3, SBDS, IKBKB, EZR, WFS1, HLA-DRB1, HES1, SMPD1, SLCO1B1, ABCA1,
ARHGAP8, AURKB, NKD2, LINGO4, ITPR3, LCT, CDH2, TFE3, PTPRA, MYB, DMPK, LAMA1, RAG2, MID1, TAP1, EIF4EBP2, GP1BA, HINFP, TBX22, RIGI, NCF1, NQO2, SCN9A, CSNK2A2, CALM3,
HSD11B2, SV2A, SLC22A6, AKAP5, MIR223, SHOX2, DISC1, ERBB2, AIRE, HBE1, NLRC5, ARHGAP21, VPREB1, KLF1, TFRC, MIR122, ADAMTS9, CMKLR2, CSF1, FCGR1A, FOXM1, HOXA1, KRT35, PHOX2A, MVK,
GSTM3, GHRL, NOS3, GATA4, C1QA, IDE, WIF1, TNFRSF10A, ACE, RND1, ZEB1, ABCC3, DRD4, ADH1C, MEFV, LAMA2, ADRA2C, HBEGF, SFTPC, POLR2G, CREB3L4, AVPR2, PEX5L, INS, MTMR8,
TYMS, PER3, PTPN22, CTSC, GNPTAB, NTNG2, SERPINA3, PCNA, LRP1, AFF2, ITGAM, SGCE, MAPK14, NCK2, APOL1, GSTA1, RAP2A, PHF6, ALG2, VASP, RORA, CHRFAM7A, IGBP1, MC4R, ARHGEF10,
ERRFI1, NFIC, AMMECR1, CDH1, BACH1, PPP1R16A, XYLT2, C9, IGF1, CPA5, RPGR, MIR30A, SOCS4, PCLO, ALDH5A1, ADAM17, CHRM4, BNC2, GLRA1, MBTPS2, FAP, SLBP, PROCR, N4BP2, RUNX3,
PRRG4, HPS6, TFB1M, JAG2, SLC8A1, EIF3M, RCC1, ADRA2A, FASN, PROS1, POLR2A, SLC22A3, H19, GCC2, CNTLN, PDHA2, TLR2, ACTL7A, IL3, NKX2-3, TRPC6, EPAS1, RAD54B, FANCD2, ANGPT2,
TIMP4, MCL1, MAT1A, SPANXB1, ASIC1, NOTCH3, LY86, SAT1, RFC1, HNF1B, DEF6, ITPR1, TNFRSF10B, FGF4, PATL1, HOXB6, SKP2, PNPLA3, ADAMTS1, TNFRSF11B, SHH, TH, PRKAG2, DEFB4A, TRPM3,
ACVR1, ITM2B, ACTB, PDK3, AIM2, AFF3, ROBO1, BCL2, DYNLT3, HP, ANPEP, RHO, TWIST1, ECM1, STUB1, NFATC1, ALOX15, PABPC1, SECISBP2, FGB, FAS, TF, HSPA4, DEFB103B, MUC8,
CNDP2, EYA2, TXN, BRD7, KCNQ2, CD80, ATP7B, KRT83, PYCARD, BLACE, IL21, ECT2, HOXB2, JAG1, ENOSF1, NPY5R, CTDSPL, SIGIRR, ETV6, EHMT2, UGT1A9, SLC39A11, CECR7, SMARCA4, MIR221,
CETP, TRAF1, SHPRH, MSRA, SASH1, CYP27B1, RAPGEF6, NEUROG2, UBE2V2, MLH1, DBF4, HRES1, ATRX, EIF2A, IDO1, SAP30, HBB, PLAT, THPO, SLC34A2, CP, BTNL2, VWF, APH1A, PPFIA1,
GCA, KCNH1, SUPV3L1, NFIL3, CTNNA1, APP, ANO5, FGG, TIMP3, PNKD, CREB3L2, ASAH2, CACNA1D, RNF123, CASP8, FRA1B, GOLM1, PCSK9, FCGR2A, FBXO48, SPP1, POMC, PTK2, ZBTB48, PDYN,
HTT, DLG4, SIRT7, HPS3, F7, DES, KIR2DL1, LLGL2, GSK3B, DCDC2, FOXC2, PDCD1, ZBTB16, IFNL3, CLDN1, TP53INP2, HTR4, LRRC32, AR, CD320, ERBB4, PKD1, A2M, PSENEN, FCGR3A,
VCL, TRPM6, ATP6AP2, HLA-A, GNRH1, PPP3R1, HOXD13, PAFAH1B1, ISL1, NEDD1, SLC22A4, RAI1, TLR8, TBX3, ANG, AHR, TRPV5, SLC6A6, U2AF1L4, CYBB, ACSL3, IKZF1, AIF1, NOS1AP, LAMTOR5,
FOXD3, ATAD2, PDGFD, FN1, BHLHE40, THAP10, ANKRD11, SYNE1, NKX2-1, MIR15A, LRP6, APOE, KCNA2, LIG4, LPIN1, CRMP1, KLHL21, OGG1, VEGFD, CCR2, CHRM2, EGLN3, IRGM, CDH9, MMP12,
GPR143, TP53BP1, H2AZ2, MIR143, BRD2, DLL1, F2RL1, RASA1, HOXD11, CTTN, TMPRSS2, DNMT3A, H2AX, NEUROG1, SCNN1G, PDGFC, ACVRL1, ICOSLG, PAX9, HOXB5, MIR502, GBA1, IL12A, CUBN, HOXB1,
LAMA5, ITGA4, ENSA, FMR1NB, SOX10, TRIM21, APOBEC3F, RHOQ, OXT, CIDEA, CRABP2, G3BP1, IL17A, WWOX, FANCL, HEXIM1, CNN1, CDKN1C, TARBP2, IL12B, MIR145, TPH2, OGA, ATF4, GHS,
CHRNA4, AHSG, MACC1, CACNA2D1, NXF1, DEFB104A, DLL3, BCR, UPP1, RNASEH2B, TCF21, HLA-DRB4, MEST, NELFA, PTP4A3, MPDZ, MSI2, HCLS1, CD164, SNRPN, GUCY2C, MGMT, TAAR6, SHANK3, RASSF5,
ESRRG, CAPN5, SP4, RAP1GAP, VTN, PRKDC, ETV4, CHRNB2, RNF212, RAC3, YWHAZ, HCRT, MIR34C, PARP1, MPZ, ZNF266, KLK1, ABCG1, NOTCH1, CCDC88B, GADD45A, CHRNA5, HNF1A, POLM, PARK3,
SAMHD1, CHMP1A, LASP1, DNMBP, KCNMA1, HSPD1, PRNP, REXO6P, GNAQ, DFNB33, ALDH2, VTCN1, VSNL1, CYP2C9, CAT, CHRNA3, DLX5, B3GAT3, SART3, TFF1, F5, TRPM2, FCGRT, CACNA1B, MYH7,
DRD2, NTRK3, MIR580, SCARNA2, DIAPH3, KCNE1, PLA2G4A, DLC1, COIL, COL10A1, STAT1, GCLC, ETS2, MIR205, RAB25, F2R, RAD54L, SLC26A5, SRC, SREBF1, C1R, HSPA6, REST, IRF8, POLB,
NEK1, CDC37, TMBIM6, KCNJ8, ORM2, PITX1, OPRD1, PLG, RBP4, SERPINC1, CSMD1, ST18, MIR21, MIR138-1, CDH10, PKD2, UBE2G2, SPATS2L, CHEK1, GABBR1, IGHA1, AHRR, XPA, BRAF, MYEOV,
UFC1, GTF2IRD1, CENPA, GEMIN5, CAST, DEAF1, SH3GL1, SLC10A1, DMC1, NSD2, FUT2, IL23R, CR1, CYP1A2, CD2, RAD51, GDI1, FGF21, SERPINI1, TTC1, CD209, TLE1, TRA, RYR3, DDIT3,
IGF2BP2, KCNJ10, SERPINF1, FAT1, PLCE1, STAT2, PI4KA, PPP1R12A, GATA2, HMGCR, E2F3, BCAT1, BTC, DAB1, KCND2, TRIM22, HBA2, DCTN2, NSMAF, IGFBP5, TBX5, MICB, DBH, NEDD4L, MMP25,
ATM, CTSD, F9, MIR219A1, KIT, FRA6E, GJB2, SLC9B2, NCOA7, FMR1, ATP6V0B, PGR, EXOC3, CLEC4M, HHEX, LMO3, FADD, GDAP1, ADAR, SLC9A6, IGHE, TDO2, FSCN1, FOXP3, HRAS,
NR1H2, EDA, BAK1, SP7, EPO, FLNC, C1orf116, SLC2A1, IFNA2, OCLN, NTF3, FOXC1, SRSF1, PAH, SLC41A1, RASGRP2, ASF1A, TLX1, XRCC4, EGFL7, INHBA, FOXA3, TNNI1, NPAS3, ATG16L1,
MIR196A2, TCF12, PKNOX1, SPI1, CLASP2, MAP3K12, SPINK1, IGES, SDHB, ZIC4, SOST, DMD, F11, PRKG1, SLC13A4, NRAS, NHERF1, PURA, ASCL1, NEWENTRY, POU2AF1, NOP53, TRAF2, TEKT1, TBXA2R,
PADI1, CRX, MAFB, FMN1, ICAM1, GRIN2B, GPNMB, CBR3, NUP98, GSS, GNAT3, UBQLN2, CYP1B1, IL6ST, BMP4, NFATC3, UCP1, GRM7, GLE1, MIR328, MIR423, MIR18A, MMP9, ACAT1, MIR370,
SRPX, ST2, S100A9, HACE1, KCNC2, GBP1, AHI1, HNRNPU, MYOC, TARDBP, MUC1, POLR2C, RGMA, ABCC1, XIST, TNXB, DYNLT1, HSD17B4, CD163, CSF1R, RGCC, CCND1, ROR2, UGT1A4, FEZ2,
MAP3K14, SLC29A2, CD8B, MIR31, MARK1, MIR605, NAMPT, GSTA2, CDKN2C, ALOX5AP, HBP1, TNF, RPH3A, FTO, STX17, SLC1A5, ENAM, PKP3, KIAA0586, HCG22, PGAM4, TCL1A, SUMO3, SPRY1, BOK,
GRB2, DVL1, CPA6, PRDM2, ORMDL3, POU1F1, PIK3CD, NLRP3, FCN1, TLR4, PFKP, OPTN, FTMT, ADAMTS13, RAB7A, MACF1, S100A4, CACNA2D3, NOTCH4, SEMA3D, CALR, ANO9, ATF5, KRAS, VDAC1,
PDE4A, PIWIL4, SLC22A2, PTP4A1, LCP2, CTSS, AKT2, TNS1, FREM1, KIN, BRCA1, SIM1, FSHMD1A, PDE4D, COL1A2, GYPB, THRB, CYP27A1, HLA-E, PRKCG, ZHX1, KCNK12, TRIM33, ALS2, HAVCR2,
POU2F1, CDKN2A, CAPN1, BAG4, DMP1, SNRNP200, TNNC1, CREBBP, ZPLD1, TGFB3, ADORA2B, PLEKHA1, ERCC5, MAP1LC3B, IL7, LTB4R, SNRPE, LOXL1, CDCA3, NELFCD, CDKN2B, MMP3, HSP90AB1, BAX, PINX1,
HTR1A, NUDT21, KMT5A, LYN, TAPBP, HTR3B, RAP1A, DIRAS3, MIR195, IGF2, FIS1, GNB1, IRF1, MECOM, MET, DDX11, GCK, BEST1, SUPT4H1, ST8SIA1, TOP2B, ABCB1, CD40, FKTN, GCNT2,
SPTBN1, APOH, MPO, HMGB1, FZD1, GJA1, WNT10A, APOA4, LMAN1, CCL5, SELL, GABPB1, RLS4, EIF2AK3, CCL2, DKK1, GRK1, HFE, PRDM16, ATXN3, C1QB, FGF9, CYP8B1, GJC1, GLCE,
DPP4, PRKN, MRE11, MIR28, LHB, KCNJ11, MCM2, CDK2AP1, DDX56, PIK3CA, SCA20, MICA, NANOG, DDB2, INSIG1, GLS2, GDNF, MIR30C2, DEL7Q11.23, ROGDI, TUB, OFC1, PRL, TRIM35, KRT4,
MMP1, RAD51C, FZD4, ALDH3A1, DNASE1L2, TPR, SEC62, MIRLET7F2, CASR, NOD2, HABP4, MIOX, ETM2, PCBP2, FBXO28, IFNA1, CEBPD, EIF2AK1, PLAUR, MIR125A, ARTN, CRLF2, FNDC3A, SOCS5, MFSD2A,
CSNK2A1, NUCLEOLIN, ANTXR1, CHD7, MTHFR, RXFP1, CHST3, NDUFV3, CES2, BRCA2, SPINT2, APAF1, FOXP2, LCMT2, SIVA1, MIR199A1, IRF4, FOXE1, ELAC2, ALOX5, EPB41, PRPF3, TRPV1, HSPG2, ACP1,
HSD17B1, NOX1, DDR2, MIR208B, MIR184, TAL1, NF1, CNKSR1, PDX1, MTA1, EIF2B2, CTDSP1, PEX6, FOSL1, CDK16, PRKACA, RUNX1, IL26, NEDD8, DDX6, PCOLCE, IGH, BST1, HDAC2, MIR93,
HNRNPA1P10, PROP1, KCNN3, OTX1, STOM, TGFBI, HLA-DQB1, PDPN, UCHL1, FKBP5, KPNB1, HRK, SALL4, ZW10, INCENP, KLK5, PLEC, LIPC, HAVCR1, SMARCB1, CATSPER1, ARF6, IMPDH1, IL2, EXO1,
TSSC4, VCAN, NPY, FSHR, PHB1, SLC9A1, PRLR, TNFAIP1, LRAT, CLEC16A, RAB38, CHAT, CCNDBP1, CFH, EDNRB, INHA, RAB27A, ATF1, TOP1, HOXA9, COTL1, MIR367, ZPBP2, IL2RB, SGMS2,
ZNF510, PNPLA2, NLGN4X, SLC22A5, TGFBR2, PTPN6, GRIK4, PPIA, MFF, PTGS2, SGTA, SPAST, CTCFL, PNRC1, CMKLR2-AS, SLC25A4, ERAP2, LIN28A, NEU3, DNAAF4, HAL, PGAP3, OXTR, CHKA, TMEM212,
LINC00293, WASHC5, NCOA2, DNASE2, SLC31A1, H2AZ1, CUL1, GRIN1, ZNF425, SHBG, MAPK10, S100A1, IL4, CYP2A6, SOD2, ITPKA, HSPA1A, MAPK1, DLEU2, PANK2, NOBOX, NME1, KIAA0319, APC, POLK,
IRF6, ZIC2, MITF, TXNRD1, BPIFB1, CTDSP2, ABCA12, TMC8, PHLDB1, CEL, IRAK1, MFN2, GOSR2, PPP2R5E, AURKA, MYP3, ORAI3, DSG1, MSMB, TACSTD2, TGFB1, ARSA, WT1, LGI1, EYA1,
LAMC1, ARMS2, PCARE, DOCK9, CCR5, FYCO1, IGHM, KEAP1, IL1RAP, GAD2, BRINP1, CDKN2D, MAGEH1, GABRG1, POLH, HTR3A, NDRG2, ETS1, WDFY3, MIR375, FANCA, C9orf72, IFNAR1, PDE7B, GIPC3,
CYP2B6, MEF2C, EIF4EBP1, ST8SIA4, AMELX, SERPINE1, SIL1, PCBP1, FBN1, THBS1, GSTT2, IRS2, AP2A1, PLK1, MIR27B, FADS2, SNAI2, HTR1B, CCR6, PPP1CA, DUSP16, CALB2, MIR337, C1GALT1C1, RAB26,
CYLD, EGLN2, STAT5B, PHOX2B, CCR3, CPSF6, SLC18A2, HLA-B, CYP19A1, HSPA9, ANXA1, RNF2, MAF, NOS2, IL18R1, TP63, IFIH1, PDCD6, STMN1, NOX4, PSKH1, HLA-DQA1, GABRB2, SNCG, COL3A1,
FAM167A, EBP, OPRM1, LAMB3, NMI, IL5, PADI3, TNIP1, IL1RN, SH3KBP1, DNMT3B, LGALS3, SLC4A4, ESR1, HOXD4, STAT6, GK, ALOX15B, LMNA, MAPK4, PLD2, ISM2, PTPRN, DUOX2, GIMAP1,
SLC40A1, CUL3, MTNR1A, PSEN1, LACRT, XIAP, ZAP70, CLCNKA, RUNX1T1, DRD3, FLG, KRT8, BDNF, TNC, DFFA, TOX, MATN1, KIF21A, RS1, HOXA2, XBP1, FBXO7, GABRA6, OTULIN, CYP2R1,
IL13RA2, EP300, FGA, S100A8, KCNMB1, CCL7, ETNK1, GSTM1, FLI1, ADI1, DSCAM, NDUFV2, SCARB2, RN7SK, KCNQ1, ST3GAL3, VLDLR, NPC1L1, NPR1, DLX6, LAMA3, MIR126, NONO, SLC39A1, GABRA1,
CABIN1, LY96, MIR452, ITGB1, RP9, MC2R, CALM1, KLK7, RNASE2, HOPX, KCTD18, IL16, TRIM5, MYBL2, RUNX2, EDA2R, SLC1A1, ACKR1, DLG1, CLPTM1L, CASP3, ADIPOR2, MX1, ZNF274, RAD9A,
PLAC1, TP73, NAA80, TPMT, ERG, XRCC6, FGF19, PLXNA2, CIZ1, FCAR, MIR30B, SEL1L, TRIM73, CDC73, AICDA, MAPT, GTF2I, ADSL, GTF2B, CYSLTR2, PLEKHO1, MIB2, FEZF1, MKI67, STIM2,
FHL1, APBA2, ALPI, SSTR2, DMBT1, IDI1, CYP21A2, HACD3, MIR202, PTH1R, TNFRSF14, REXO1, TEK, C4A, PPIL1, GABRG2, ZIC1, DUSP1, HCK, LRP2, BTK, PPARG, RND3, TAOK2, ITGB3,
CD6, TFF2, BTLA, CD79B, BECN1, GBF1, FRMD4B, TSPY1, CD1A, ERVW-1, SOCS1, DUSP6, CDKN1B, CRYAB, NCOA3, STAG2, PAX8, SORBS1, ANXA11, CYP4V2, SUMO4, NFIA, KAT6A, NR3C1, NKX3-1,
SCNN1B, ACIN1, CD28, RB1CC1, SIRT3, SATB1, RAD51B, NRG4, RB1, PTGER4, YBX1, LHX3, TERC, STAT4, CBX3, PRKAR2A, BIRC2, IL15, STK4, RPA3, FANCM, LEF1, MUC2, IRF7, HYAL1,
MGP, NSD1, ARHGAP35, PCAT4, QKI, TCF4, MPL, RASL11A, CREM, BMP3, KLF4, USP46, ACYP2, SAA1, SALL1, EMX2, PLA2G7, SORL1, AFP, MAVS, DHCR7, TACR3, BCL11B, PLA2G6, TERF1,
GRIA4, TNFRSF1A, RTN4R, FYN, RTN4, CLIC1, CTCF, MAOB, NGB, HOTAIR, BCL11A, CCL4, VCP, SFRP1, HSPA8, NR1I2, LPL, TBR1, RILP, SNX9, CTRCT37, NPS, MIR125B1, WDR11, PPP3CA,
SYT7, PLXNB1, ACHE, DTNB, KALRN, ATXN1L, NFE2L2, ABCA4, PLSCR1, IL12RB2, MCPH1, POLG, SCN2A, ITGA5, PTCH1, DFFB, SKAP1, MUC5AC, TCF19, NEBL, HIP1R, DACT1, TECTA, PCDH11Y, RHD,
ABCG2, RFX1, ALDH1A1, KLF6, LGR5, EDNRA, SUPT5H, LAMP2, PCA3, SORCS1, BFSP2, APOC1, DICER1, PON1, TICAM1, MT-CO1, FOSB, MIR616, OLR1, ZSCAN10, DYRK1A, GNAS, GJB1, SLC25A18, NR5A2,
CTBP2, NR1H4, DRD1, MYCL, IDH1, SMC3, RHOBTB2, TRD, NR4A2, ST3GAL5, DSG3, CGB3, ADIPOQ, CRP, SERPINA1, HAMP, GNL3, SCN10A, PCSK7, ITPRID2, NKX6-1, IL17RA, MAS1, ISCU, NAT8,
EGLN1, GNRHR, RECQL4, AKR1B1, MARS2, FOXG1, COL2A1, THRA, G6PD, WNT4, ICOS, IL6, MIRLET7B, TOP3B, WNK4, CAPN10, HNRNPD, CEP41, NR5A1, OR1A2, ZC3H7B, CAVIN3, USF1, EIF2AK2, MAP1LC3A,
GSTP1, HBS1L, TGFBR3, JUN, MAPK9, GP9, TSC1, CTRC, APOA1, MTHFD1, ELANE, ATG5, CBL, EPOR, PRDX5, DEFA1, NRXN1, CDC42SE2, FANCG, TEAD1, COL11A1, CTDP1, CYTL1, MED12, SERPINE2,
TRIM24, RPS27, APH1B, PDGFB, PMEL, MICAL1, TEAD4, PRKD1, MIR34B, KRT81, LTB4R2, CD82, VIM, HOXB3, DAOA, MS4A2, DCN, BIRC3, ABO, PRKCE, CLDN2, PITX2, LRPAP1, EPCAM, SF1,
AGER, VKORC1, PA2G4, BNIP1, RET, REL, CXCL8, STARD7, DDR1, BCS1L, MORC4, CYBA, SSB, UGDH, NAT2, UGT2B7, OVOL2, MIR503, LHCGR, FUT2BP, PRM2, FASLG, FLT3, NCSTN, AP3D1,
PMP22, SET, CSF3, TRB, CD34, RAD21, ERCC1, MIR23A, LTA, C4B, TMSB10, USP25, SMC1A, APEX1, TNFRSF13C, PSPN, SCLY, PTEN, LRTOMT, RORC, SFTPD, EFEMP1, IGFBP2, SATB2, PTPRZ1,
ID1, MC3R, MCM7, ORAI1, CGA, MAP4K5, PLN, CLCN2, MME, NCOA1, SLC44A1, CYS1, PIGP, HNRNPA2B1, ITK, TG, STAT3, NAA10, TIMP1, AGTR1, MIR130A, BUB3, CLCN5, PRDX1, ELK1,
GAL, PHF8, ENG, FOXA2, GFAP, TOMM40, MESD, SCN1A, NFKB1, DAOA-AS1, CBFB, NID2, GABRA2, SIRT1, GJB6, RGS14, VDR, IRF5, ITGAV, BANF1, MICAL2, SLCO1B3, IGLC1, CCN2, GTF2H4,
KDR, ZCRB1, CD33, RYR2, TRPM7, SGCA, CYP26A1, IGF2R, SSX2, SLC7A7, H1-7, MTOR, MIR22, PTGIR, HABP2, ABCC8, BCL10, MIR302C, APOBEC3G, CD86, CENPE, CASK, UNC5C, CYP3A5, HMGA2,
BMPR2, CEP72, PLA2G10, MIR200A, MUC4, MIR138-2, PC, KMT2A, TRGV9, FRA1E, RNF112, GGCT, ZMYND10, MST1R, IL18, RAF1, ARNT, NFATC2, EGFR, REN, PWAR5, IL15RA, SLC1A4, CPT2, TNFAIP3,
ETV5, GNA15, PRCP, TFAP2C, CIITA, MUSK, NDC80, BCL3, DPYSL2, SYK, CD70, UBE4B, IL1B, LUM, TNKS, STIP1, METTL4, GKN1, TIMD4, NUMA1, LINGO1, PACRG, PRRX1, MATN3, CD160,
MMP2, AKT1, ARL2BP, ATG13, NFKBIL1, ZNF804A, S100B, HOXA10, PINK1, HSPA5, PRLHR, ELP1, NPM1, EIF4G1, CEBPA, UTP20, PDIA3, NRG3, TSLP, PDK2, JAK2, SERPINB5, TOM1L1, MMP14, SP3,
TIAL1, MIR1-1, HEY1, KIF6, MIR128-1, SEMA6A, DHCR24, PLTP, ACE2, SLC25A3, SYT1, RO60, MIR433, DUP22Q11.2, CMTM1, FLNB, NFYB, CCL20, MYO5C, CD1D, CLEC7A, ANP32B, FGF23, HNRNPM, FABP2,
SIRPA, ITGAL, HSD17B7, LIN28B, OPN1LW, IFNGR1, SULT2B1, C1QC, TRPC3, TP53BP2, SPTA1, BLTP1, MYBPC1, OGT, EPHX2, MIRLET7E, BBS9, BCL6, FCER1A, ITGA8, BMP7, IL4R, B3GALT5, DRD5, CLINT1,
ZAR1, HTR2A, HNF4A, CUX1, TFAM, POLDIP2, HLA-DPB2, HMGN3, SHFM2, MIR29A, IL1A, TIMP2, SNW1, COMT, ARVCF, ORM1, DOK1, ARFGEF1, MAOA, IDI2, CCR4, HSF2, SLC5A8, EZH2, GATA6,
GJB4, CERKL, EPHX1, KAT2B, HOXA13, MYD88, FCER1G, VSX2, CYP11B1, ALAS2, CHUK, CYP24A1, DIO3, PRTN3, ACTN1, MERTK, DHX36, KRT86, NUP153, TGFA, MSH6, MIIP, ATF3, MLC1, SEMA4D,
XRCC5, GALNT3, PLA2G4C, GTF2IRD2, WRN, UPF3B, RAG1, MIR149, LGI4, YBX2, OTSC2, BAG1, CD38, ACTG2, NTRK2, ABCA3, SPRY4, PLD1, MIR210, CHFR, AQP4, ZIC5, CTSL, KLK3, ANXA5,
MSX1, GABPA, HDAC5, HSD3B1, PENK, TPM1, CYP11B2, CERT1, BCAS2, KYNU, KNG1, TXN2, PTPRC, TOP2A, CYP2F1, NANOS1, DFNA18, EDN1, HBD, PSMA6, SOX5, CD36, STX16, UBA5, GRK4,
CHRNB3, MIR199A2, PLAAT4, TNR, PAX6, SLC11A1, BCLAF1, EMSY, HBA1, IFNB1, CSF2, F13A1, MIR206, MMP13, CDK6, CDKL5, GLRX, LRRTM3, FUT6, MIR181A2, GYS1, COL4A6, NDP, SPHK1, CD14,
SRMS, KAT2A, IL10, AUTS1, FERMT3, MEG3, PPP1CC, OBSCN, GH1, BAAT, GNAI1, F12, IGFBP7, TOR1A, DLK1, CFAP100, CDCA8, FOXL2, PRKAA1, AS3MT, COL5A1, DBT, TOPBP1, TGFBR1, PSPC1,
NKX2-5, PER2, EIF4A1, CDC45, DCLRE1B, CMTM2, CPM, CXCL14, COL1A1, HLA-C, CDC42, ASNS, LATS1, HLCS, IFNL1, TCF7L2, CHRNA6, CCDC142, CASQ2, WAPL, ADAM10, BRMS1, ADRB2, GLI2, WNT5A,
CYP1A1, GSTT1, MSH4, MIR218-1, RNF8, CTNND1, TRG, PTPN13, TMC6, MUC3A, LIMK1, MBD2, NPHS1, IGF1R, XPO1, SLC33A1, SLC5A5, PUM2, FST, PLCD4, CCN5, PRDM1, DPYD, PIGR, PDC,
ERN1, EEF1A1, SOX18, TNFRSF12A, TNNI3, SLC6A2, APOA5, SMN1, MIR335, PDGFRA, SLC26A4, NR0B2, ACAN, MTM1, MIR30C1, PCDH11X, DEK, BNIP3, SYN1, PTH, MYT1L, STC1, GRID1, COL4A1, ANKK1,
PYGO2, HNRNPK, ENPP1, ACOT11, PDCD10, CPS1, TMEM216, LBR, SMAP2, FBN2, TMPRSS3, DOCK4, UFD1, ARL4A, ARRB2, CPB2, PTGIS, MAP3K7, S100P, ITGB2, SRP72, ITGA11, GCLM, ATP2B1, HYAL3,
MIR133A1, KERA, IGFBP1, HMGB2, ASAP3, TBX21, KCNQ4, MZF1, TCIRG1, CD5, CENPS, CRYAA, MYO7A, SERBP1, BPIFA1, GIP, CISD1, IFITM5, LOX, CRHR1, MIR18B, HBQ1, CDKN2B-AS1, C5, ADAM12,
TULP1, CASZ1, HMGXB4, STX2, CDCP1, NRG2, FURIN, GREM1, AZF1, CYP17A1, GPX1, SMPD2, KCNH2, HIRA, CTNND2, CFB, GRIA2, MIR182, CFTR, SLC16A1, LRRC49, PCK2, ADH1B, PFKFB4, TFF3,
CSMD3, GLRB, LRRK2, BZW1, CDC34, MCM4, RDH10, SNRPA, PHF3, TFPI, MYO10, PECAM1, CHD5, ANK3, SYNM, HPSE2, DDX5, PTPN11, NCAPD2, LTF, GP6, ESYT3, CBS, CYP2E1, TRIM63,
CDK4, SLC2A10, FOXO3, APC2, PEBP1, DCAF1, MECP2, MALT1, SCN5A, MTTP, NEU4, PIAS3, DEFB103A, HSD11B1, MMP7, CD40LG, SLC1A2, HPRT1, CXCL12, APOB, UBIAD1, SULT4A1, RFXAP, SOX9, CSF3R,
KDM3A, TNK2, XPC, ANKRD26, PCMTD1, INTS6P1, ARHGEF1, STK11, GCG, ACTG1, TWNK, CELF1, SMARCA2, KCNA3, CFI, ABCC6, IRF3, SLC46A1, MIR27A, IVL, POLG2, EIF4G2, ABL1, PSCA, SLC24A4,
CD55, DIO3OS, SLC6A3, LAPTM4B, RGS2, DACH1, CXCR1, ACACA, LMO4, PPM1D, ATP6V1E1, ZBTB7B, INPP5B, RRM2, PYGM, CTLA4, BMP15, UBXN6, ATP11B, HIF1A, ZFP36L1, PFDN6, GDF5, SPATC1, HSF1,
TNKS2, DHFR, BAHD1, PDGFRB, TPO, FGFR1, TMED10, GCH1, FPR2, NCAM1, ERBB3, AGTR2, MAGI1, COL6A3, GCFC2, HDAC11, SMTNL1, RAC1, RPS19, SMG1, GPR55, PKLR, GJC2, WNT1, IL11,
DEFB1, CDH17, MYO9B, STX1A, GOLGA4, TLR3, SMAD3, ACTR1A, HGS, PRND, SLC25A6, SMAD4, CNOT3, TGM2, YAP1, CCT2, MDM2, IAPP, SOD3, ASS1, PROKR2, SLC52A3, GAD1, RELN, ADRA1A,
PLAG1, RGS16, IL20, TNFSF13B, TRPV4, MYCN, HCP5, CDT1, UGT1A1, HPS5, DYSF, CHRM1, ADORA2A, IGFBP3, CACNA1H, POU5F1, SNCA, TFAP2A, TNFSF10, UQCRB, COL9A1, ANK1, PSEN2, FGF14, SGO2,
CAV2, TFPI2, MIR506, TERF2, ARHGEF9, ATXN2, NOTCH2, GSDME, BAD, SOX2, RASGEF1A, DENND5A, TRAF6, SUPT3H, MAPK8, SLA2, MTSS1, SPG11, RAPSN, ZFYVE21, CSF2RA, RAVER1, GNB1L, MAD1L1, GADD45GIP1,
TAFAZZIN, UMOD, PDZD8, UBE3A, ISG15, USF2, PARK7, CTNNB1, GNG7, KCNE4, BIRC5, LATS2, TOB1, POLR2B, HSP90AA1, MRPL19, NXPH1, CHRNA7, NTS, RETN, GDF15, EWSR1, ACSL6, CASP5, BTN3A1,
ZFP36, PEF1, PSMD13, SPTB, MYCBP2, THAP1, NRG1, TSNAX, S100A7, GMFG, PRSS1, SMAD6, DNM2, PRMT1, CDKN1A, KAT8, HLA-G, NOS1, VHL, ING2, RGS4, HDAC6, CLOCK, HTR2C, F2,
EFHC1, MIR140, IL6R, CD226, MIR183, STXBP5, RELA, CUL5, HIP1, FXN, IGHD, YY1, IL13, CD81, SLC4A1, SMS, CNOT7, ZFP42, SOX15, KIF11, TTK, SHCBP1, GPC5, STIM1, PDE3A,
ROPN1, ATR, FGF2, IRS3P, HNRNPC, FSHB, F10, NUDT1, ADM, ADRB3, GDF9, PAK1, KLB, GABARAPL2, PTX3, EPYC, ZFP57, HTRA1, COPG2, RAD50, RCVRN, SLC22A9, PLAGL1, TBXT, CD83,
GHR, SELPLG, FBN3, SORBS2, CEP290, ADAMTS5, VAMP7, INPP1, MAPKAPK5, BMI1, CORO1A, CNDP1, SP1, BID, MFGE8, ARID1B, RECK, NEU1, EDEM1, RAB32, GABRB3, MAGEA1, PICALM, SPATA2, CD63,
GSX1, CALCR, CERK, EPHA2, TNRC6A, UBE2N, MIRLET7F1, TSHR, PPP3CB, NACA, C3, F3, DGKE, WNT9A, RARB, PPARA, PTBP1, DLD, ADGRL3, RPTOR, HBG1, MIR34A, HOXA11, TRPC1, RARA,
CDX2, ITGA2B, PALB2, UPF2, TERT, RNF114, SERPING1, FGFR2, RHOA, BMP2, MEN1, INSIG2, HPSE, LIPG, SQSTM1, IFNA21, CHI3L1, FHOD1, FFAR3, TP53, TSC2, DMTN, MIR193B, BACE1, LCAT,
ZNF202, CD4, CTNNAL1, YWHAQ, INSR, ATXN1, ERCC6, CBX5, KCTD10, DTNBP1, IKBKG, CAPN2, LHFPL5, RPS2, TMEM106B, ADIPOR1, FLNA, SOCS3, HOXB13, ADGRE2, DPAGT1, IL1R1, UBE2C, ABCF1, NAIP,
STK39, UMODL1, ELN, UCP2, CSF2RB, NRXN3, KL, GPR107, SLC29A1, AHNAK, PLAU, MIR16-1, TBX20, PEG10, WWC1, GHSR, AGT, ANKRD30A, P2RX2, BANK1, CTSB, F8, DUX4L1, SOD1, NTRK1,
MMP26, MT2A, SLC20A1, BACE2, CACNA1A, MINK1, SHOX, TGFB2, RASSF1, CD44, MEF2A, PRKRA, BCL2L1, SHMT1, NR2E3, FUS, LAG3, CDO1, HGF, ACSL4, RCAN1, CHD2, PRM1, SH2B1, SREBF2,
BLK, MSH2, ATP6V1C1, TNFAIP8, PDCD6IP, GALNT8, GFPT1, KIF5A, FEZ1, CASP9, CTBP1, ESR2, RYR1, ERCC4, SLC34A1, HMOX1, HMGA1, NRP2, CD200, CHST6, LTBP2, MIR222, FOS, GLUL, ABCG8,
TNP1, HDAC3, STAU1, RASSF10, CDH11, IFNG, MUS81, EGF, CMTX3, SMYD3, PIM1, FGFRL1, CXCR4, TLR9, CRISP3, VPS35, ASPN, CBFA2T3, LCK, RRAS, DYX8, SLC12A3, NGFR, TTN, MIR421,
CYB5R4, NCF2, GNB3, CCHCR1, L1CAM, CHL1, ZBTB14, GATA3, NAT1, CLU, ALPL, CD247, CCNT1, CCND2, BACH2, MSH5, ADAD1, UCP3, MIR17, RASD1, RUSC1, PPP1R13L, LPAR1, CCNA1, IKZF3,
CNR1, SCARB1, PRPS1L1, CDH13, ABCG5, ACP5, AQP2, ADAM19, POLR1G, EGR1, ESRRA, CD79A, PITX3, MUTYH, EIF4E, FGF10, BDKRB2, PLEKHG4, COMP, OCA2, CYP4F2, MYH9, H4C16, FOLR1, UBE2B,
CCNY, CLRN1, NQO1, BGLAP, PDPK1, CYP3A4, KRT9, IL2RA, DDX3X, ATP1B4, LRP8, CXCL10, PUM1, CRH, MIR586, TTC31, NPY2R, POLR2D, TTR, GRM3, CAPN3, KCNJ2, AGO2, KLF5, PPP1R1B,
ADRA2B, GLP1R, LRRFIP1, CNA1, VEGFA, SCGB3A1, FOXF1, PLCG1, ABCB4, SRD5A2, CXCR5, PRKCD, IDS, GGA1, CD74, ILF3, CNGA3, WRAP53, FHIT, SYNE2, KRIT1, ROCK1, ABCD1, HP1BP3, ASL,
BCL2L2, HERC2, ITPA, CLCNKB, NOG, NBN, UGT1A, EEF1G, NPTX1, AQP3, THBD, DYM, GAA, LPA, RAPGEF3, UPF1, PLRG1, FOXO1, PDCD5, SLC4A2, PIK3CG, JARID2, EPC1, TSG101, USP6,
TMLHE, UBN1, UNC5B, TNFSF4, BAP1, POU4F3, CHP1, CRYBB2, HTRA2, PIGA, HOXD3, MIR96, CFDP1, ITSN1, LDHA, ARID3A, S100A12, CECR2, MBL2, ATP1A3, SERPINF2, HYMAI, TPH1, SIN3B, APOM,
KCNS3, GJA3, SRPX2, ZBTB17, PSMD3, SLC19A1, CYP11A1, SLC28A3, GJA5, NEIL2, KDM2B, CEBPB, XDH, ABCC2, FBXW7-AS1, DNAJB11, FERMT1, LGALS1, DYNLL2, KIF3A, FRMD7, POU2F2, ZNF366, CDC5L, TRIM74,
CAV1, XAF1, ASXL1, BRIP1, PTPRJ, SELENOS, SRPK1, IREB2, OCM, SRY, DGKI, STK24, PADI4, GALNT14, UBD, SLIT2, PTGDS, TENM1, SLC6A4, CNTN4, NFYA, CLDN4, BCL2A1, MIR499A, PDIA2,
SIGMAR1, HIC1, STK25, LDLR, TCN2, ZFHX3, ZNF148, DAPK1, DAZ1, LMNB1, CASC2, MMP8, DDC, RASA3, EIF4A2, TJP1, HLA-DPA1, RACK1, LTBP1, KMT2E, TMPRSS11A, ARRDC4, LEP, CHRM3, FLT1,
CNTN6, CNTNAP2, GET3, CCNC, NPPB, ASIP, BCL2L11, CALCA, TNFRSF1B, GIPR, ZNF782, RMND5A, AXL, C2, SMAD2, PDCD4, RANBP2, SERPINB7, KAT5, AMY1A, SNTG2, ARPC2, COL27A1, IGK, COL4A5,
B3GLCT, IL27, VGF, VIPR1, CNMD, DIO2, NRTN, LRP5, GAST, RNR2, KIF2C, SEC14L4, MIR30D, GNG2, MIR342, HOXD12, GRIN2A, AKR7A2, MRPL41, AJAP1, GATA1, NR1H3, TDG, SGK1, TAP2,
B3GALT6, NLRP1, ZBTB20, HSPB2, CREB1, ELAVL1

Gene set: region
